Disease: lissencephaly 4
Species: Drosophila melanogaster
Database: Alliance of Genome Resources disease annotations
Description: A microlissencephaly characterized by lissencephaly, severe brain atrophy, extreme microcephaly, and profound intellectual disability that has material basis in homozygous or compound heterozygous mutation in the NDE1 gene on chromosome 16p13.11.
Identifier: DOID:0112235
Synonyms: LIS4; lissencephaly 4 with microcephaly
Parent terms: is a autosomal recessive disease; is a microlissencephaly; is a intellectual disability; is a microcephaly
Evidence codes: IEA electronic annotation

Associated genes (1):
- nudE (nudE): implicated via orthology, IEA based on NDE1 (Hsa)
